Organism: Homo sapiens
Source: DSigDB
Evidence: PubChem bioassay activity

Targets (2):
- CYP2C9 (cytochrome P450 family 2 subfamily C member 9): Potency 0.631 uM
- VDR (vitamin D receptor): Potency 25.1189 uM

Compound: 5-Ddins
